Organism: Drosophila melanogaster
Source: Gene Ontology annotations
Aspect: molecular function
Evidence codes: IBA biological aspect of ancestor; IDA direct assay; IEA electronic annotation; ISS sequence or structural similarity

Genes annotated directly (2):
- CG9485 (uncharacterized protein): enables, IEA; ISS; IBA
- Amyrel (Amylase related): enables, IDA PMID:33978737

GO term: 4-alpha-glucanotransferase activity
Catalysis of the transfer of a segment of a (1->4)-alpha-D-glucan to a new 4-position in an acceptor, which may be glucose or (1->4)-alpha-D-glucan.
Identifier: GO:0004134
Parent terms: is a hexosyltransferase activity
